Organism: Drosophila melanogaster
Source: Gene Ontology annotations
Aspect: biological process
Evidence codes: IBA biological aspect of ancestor; IEA electronic annotation; IMP mutant phenotype

Genes annotated directly (2):
- Cbs (Cystathionine beta-synthase): involved in, IMP PMID:21930912
- Cth (Cystathionine gamma-lyase): involved in, IMP PMID:21930912; IEA; IBA

GO term: transsulfuration
The interconversion of homocysteine and cysteine via cystathionine. In contrast with enteric bacteria and mammals, Saccharomyces cerevisiae has two transsulfuration pathways employing two separate sets of enzymes.
Identifier: GO:0019346
Synonyms: transsulphuration
Parent terms: is a homocysteine metabolic process; is a proteinogenic amino acid metabolic process
